Organism: Homo sapiens
Source: miEAA, GO Annotations indirect mature

microRNAs (650):
hsa-miR-498-5p hsa-miR-9500 hsa-miR-4632-5p hsa-miR-5195-3p hsa-miR-570-3p hsa-miR-6801-5p hsa-miR-1237-5p hsa-miR-335-5p hsa-miR-4714-5p hsa-miR-202-5p hsa-miR-4291 hsa-miR-493-5p hsa-miR-6818-3p hsa-miR-4753-5p hsa-miR-33a-5p hsa-miR-200b-3p hsa-miR-548aq-5p hsa-miR-6761-5p hsa-miR-452-5p hsa-let-7c-3p hsa-miR-215-5p hsa-miR-363-5p hsa-let-7a-2-3p hsa-miR-615-3p hsa-miR-519d-3p
hsa-miR-328-5p hsa-miR-186-5p hsa-miR-204-5p hsa-miR-6511a-5p hsa-miR-199a-5p hsa-miR-1-3p hsa-miR-1287-5p hsa-miR-4705 hsa-miR-4725-3p hsa-miR-4761-5p hsa-miR-663a hsa-miR-6844 hsa-miR-6855-5p hsa-let-7b-5p hsa-miR-1909-3p hsa-miR-3614-5p hsa-miR-324-3p hsa-miR-574-3p hsa-miR-6746-5p hsa-miR-3928-3p hsa-miR-939-3p hsa-miR-1247-3p hsa-miR-4639-3p hsa-miR-15b-5p hsa-miR-1293
hsa-miR-2682-5p hsa-miR-4447 hsa-miR-324-5p hsa-miR-4722-5p hsa-miR-6510-3p hsa-miR-3612 hsa-miR-548a-5p hsa-miR-141-3p hsa-miR-93-5p hsa-miR-6887-5p hsa-miR-548ap-5p hsa-miR-4324 hsa-miR-7854-3p hsa-miR-200b-5p hsa-miR-2054 hsa-miR-200c-3p hsa-miR-6871-3p hsa-miR-5587-5p hsa-miR-483-5p hsa-miR-4735-5p hsa-miR-221-3p hsa-miR-6810-5p hsa-miR-137-3p hsa-miR-380-5p hsa-miR-4699-5p
hsa-miR-4526 hsa-miR-8485 hsa-miR-548ad-5p hsa-miR-372-5p hsa-miR-548aa hsa-miR-644a hsa-miR-412-3p hsa-miR-100-5p hsa-miR-141-5p hsa-miR-601 hsa-miR-208a-5p hsa-miR-940 hsa-miR-589-5p hsa-miR-563 hsa-miR-1471 hsa-miR-548ah-3p hsa-miR-455-3p hsa-miR-215-3p hsa-miR-548as-5p hsa-miR-4316 hsa-miR-765 hsa-miR-20a-5p hsa-miR-3175 hsa-miR-7153-5p hsa-miR-187-5p
hsa-miR-3135b hsa-miR-4446-3p hsa-miR-544a hsa-miR-650 hsa-miR-1180-3p hsa-miR-4327 hsa-miR-7160-5p hsa-miR-371b-5p hsa-miR-548c-5p hsa-miR-1226-5p hsa-miR-1252-5p hsa-miR-1292-3p hsa-miR-548aq-3p hsa-miR-6817-3p hsa-miR-4652-5p hsa-miR-1200 hsa-miR-3138 hsa-miR-548aj-3p hsa-miR-564 hsa-miR-595 hsa-miR-3941 hsa-miR-6894-5p hsa-miR-544b hsa-miR-3685 hsa-miR-3681-3p
hsa-miR-26a-1-3p hsa-miR-6741-5p hsa-miR-548ak hsa-miR-4697-5p hsa-miR-8062 hsa-miR-181c-5p hsa-miR-6795-5p hsa-miR-626 hsa-miR-495-5p hsa-miR-4260 hsa-miR-1178-5p hsa-miR-7843-5p hsa-miR-139-5p hsa-miR-144-3p hsa-miR-590-5p hsa-miR-3671 hsa-miR-23b-3p hsa-miR-216a-3p hsa-miR-628-3p hsa-miR-4657 hsa-miR-548z hsa-miR-448 hsa-miR-937-5p hsa-miR-4478 hsa-miR-6758-5p
hsa-miR-7-5p hsa-miR-4310 hsa-miR-6722-3p hsa-miR-140-3p hsa-miR-3170 hsa-miR-497-5p hsa-miR-4741 hsa-miR-34a-5p hsa-miR-766-5p hsa-miR-3929 hsa-miR-6836-5p hsa-miR-761 hsa-miR-3185 hsa-miR-1228-3p hsa-miR-548ae-5p hsa-miR-34a-3p hsa-miR-4533 hsa-miR-6500-3p hsa-miR-320a-3p hsa-miR-4311 hsa-miR-576-5p hsa-miR-195-3p hsa-miR-3619-5p hsa-miR-611 hsa-miR-3663-3p
hsa-miR-192-3p hsa-miR-6821-3p hsa-let-7g-3p hsa-miR-320d hsa-miR-6783-3p hsa-miR-5739 hsa-miR-7849-3p hsa-miR-302c-5p hsa-let-7e-5p hsa-miR-301a-5p hsa-miR-5682 hsa-miR-4446-5p hsa-miR-4476 hsa-miR-6893-5p hsa-miR-193b-3p hsa-miR-145-5p hsa-miR-155-5p hsa-miR-23a-3p hsa-miR-633 hsa-miR-501-3p hsa-miR-6766-5p hsa-miR-4491 hsa-miR-561-3p hsa-miR-4464 hsa-miR-7155-5p
hsa-miR-4436b-3p hsa-miR-494-3p hsa-miR-20a-3p hsa-miR-302f hsa-miR-4721 hsa-miR-4693-3p hsa-miR-6885-5p hsa-miR-331-3p hsa-miR-6757-3p hsa-let-7i-3p hsa-miR-6807-5p hsa-miR-548ab hsa-miR-485-3p hsa-miR-2467-5p hsa-miR-29c-3p hsa-miR-92a-3p hsa-miR-216a-5p hsa-miR-4701-3p hsa-miR-548ac hsa-miR-8057 hsa-miR-3176 hsa-miR-8082 hsa-miR-302a-3p hsa-miR-26b-5p hsa-miR-767-5p
hsa-miR-449c-5p hsa-miR-600 hsa-miR-106a-5p hsa-miR-548l hsa-miR-6870-3p hsa-miR-326 hsa-miR-19a-3p hsa-miR-342-5p hsa-miR-6780b-5p hsa-miR-4483 hsa-let-7c-5p hsa-miR-4525 hsa-miR-4426 hsa-miR-6745 hsa-miR-3616-3p hsa-miR-127-5p hsa-miR-922 hsa-miR-302c-3p hsa-miR-7855-5p hsa-miR-548k hsa-miR-6507-3p hsa-miR-548j-5p hsa-miR-222-3p hsa-miR-320b hsa-miR-4326
hsa-miR-6867-5p hsa-miR-516a-3p hsa-miR-487b-3p hsa-miR-548t-5p hsa-miR-5197-5p hsa-miR-6876-5p hsa-miR-1275 hsa-miR-8063 hsa-miR-4724-5p hsa-miR-4695-5p hsa-miR-7-2-3p hsa-miR-29b-3p hsa-miR-605-5p hsa-miR-375-3p hsa-miR-670-3p hsa-miR-20b-5p hsa-miR-6716-3p hsa-miR-4662b hsa-miR-4328 hsa-miR-539-3p hsa-miR-493-3p hsa-miR-205-3p hsa-miR-22-3p hsa-miR-138-5p hsa-miR-1-5p
hsa-miR-491-3p hsa-miR-4472 hsa-miR-101-3p hsa-miR-6818-5p hsa-miR-4793-3p hsa-miR-5196-5p hsa-miR-1303 hsa-miR-6838-5p hsa-miR-5010-5p hsa-miR-203a-3p hsa-miR-139-3p hsa-miR-3976 hsa-miR-6822-3p hsa-miR-4271 hsa-miR-3688-5p hsa-miR-377-3p hsa-miR-6735-5p hsa-miR-1179 hsa-miR-3923 hsa-miR-548w hsa-miR-205-5p hsa-miR-329-3p hsa-miR-3606-3p hsa-miR-6808-5p hsa-miR-6873-5p
hsa-miR-106b-5p hsa-miR-491-5p hsa-miR-6074 hsa-miR-6772-5p hsa-miR-34c-5p hsa-miR-3613-3p hsa-miR-525-3p hsa-miR-151a-5p hsa-miR-548c-3p hsa-miR-16-5p hsa-miR-548am-5p hsa-miR-4263 hsa-miR-302e hsa-miR-548d-3p hsa-miR-124-3p hsa-miR-3202 hsa-miR-557 hsa-miR-142-3p hsa-miR-548n hsa-miR-3130-5p hsa-miR-6721-5p hsa-miR-6822-5p hsa-miR-29a-3p hsa-miR-192-5p hsa-miR-6499-3p
hsa-miR-34b-3p hsa-miR-5692a hsa-miR-624-5p hsa-miR-30d-5p hsa-miR-4663 hsa-miR-26a-2-3p hsa-miR-135a-3p hsa-miR-6840-3p hsa-miR-623 hsa-miR-4493 hsa-miR-25-3p hsa-miR-422a hsa-miR-6884-5p hsa-miR-1295a hsa-miR-4649-3p hsa-miR-520d-3p hsa-miR-130a-3p hsa-let-7a-5p hsa-miR-4668-5p hsa-miR-4753-3p hsa-miR-603 hsa-miR-29b-1-5p hsa-miR-185-5p hsa-miR-200a-5p hsa-miR-33b-5p
hsa-miR-7113-5p hsa-miR-5584-5p hsa-miR-6773-3p hsa-miR-1298-5p hsa-miR-155-3p hsa-miR-3973 hsa-miR-15a-5p hsa-miR-513a-3p hsa-miR-199a-3p hsa-miR-153-3p hsa-miR-6876-3p hsa-miR-3191-3p hsa-miR-6132 hsa-miR-3529-3p hsa-miR-6846-5p hsa-miR-1307-3p hsa-miR-6742-3p hsa-miR-128-3p hsa-miR-4719 hsa-miR-4680-3p hsa-miR-4647 hsa-miR-1277-5p hsa-miR-6748-5p hsa-miR-4256 hsa-miR-3159
hsa-miR-485-5p hsa-miR-7162-5p hsa-miR-206 hsa-miR-6505-5p hsa-miR-4313 hsa-miR-7108-3p hsa-miR-6128 hsa-miR-548b-5p hsa-miR-619-3p hsa-miR-6878-5p hsa-miR-1910-3p hsa-miR-4768-3p hsa-miR-5702 hsa-miR-8054 hsa-miR-219a-2-3p hsa-miR-8066 hsa-miR-193b-5p hsa-miR-6848-5p hsa-miR-6872-3p hsa-miR-424-5p hsa-miR-92b-5p hsa-miR-4698 hsa-miR-583 hsa-miR-98-5p hsa-miR-423-3p
hsa-miR-551b-5p hsa-miR-302d-5p hsa-miR-548av-5p hsa-miR-24-3p hsa-miR-30c-5p hsa-miR-425-5p hsa-miR-885-3p hsa-miR-627-3p hsa-miR-514b-5p hsa-miR-6738-3p hsa-miR-214-3p hsa-miR-7111-5p hsa-miR-5681a hsa-miR-3944-5p hsa-miR-4803 hsa-miR-613 hsa-miR-147a hsa-miR-383-3p hsa-miR-548h-5p hsa-miR-513c-3p hsa-miR-4504 hsa-miR-2052 hsa-miR-301b-5p hsa-miR-4755-5p hsa-miR-665
hsa-miR-484 hsa-miR-18a-5p hsa-miR-197-3p hsa-miR-520e-3p hsa-miR-450a-2-3p hsa-miR-371a-5p hsa-miR-4665-5p hsa-miR-3927-3p hsa-miR-1251-3p hsa-miR-6879-5p hsa-miR-490-3p hsa-miR-877-3p hsa-miR-548o-5p hsa-miR-214-5p hsa-miR-513b-3p hsa-miR-7157-5p hsa-miR-3125 hsa-miR-3140-5p hsa-miR-6077 hsa-miR-1294 hsa-miR-7152-5p hsa-miR-143-5p hsa-miR-5698 hsa-miR-567 hsa-miR-1290
hsa-miR-6859-5p hsa-miR-6516-5p hsa-miR-130b-3p hsa-miR-329-5p hsa-miR-302d-3p hsa-miR-216b-5p hsa-miR-6769a-5p hsa-miR-892b hsa-miR-3158-3p hsa-miR-502-3p hsa-miR-3130-3p hsa-miR-432-3p hsa-miR-888-5p hsa-miR-6828-5p hsa-miR-5091 hsa-miR-223-5p hsa-miR-7154-3p hsa-miR-7-1-3p hsa-miR-506-3p hsa-miR-3680-3p hsa-miR-373-5p hsa-miR-513a-5p hsa-miR-4289 hsa-miR-302b-5p hsa-miR-561-5p
hsa-miR-500b-3p hsa-miR-4482-5p hsa-miR-325 hsa-miR-4686 hsa-miR-4723-5p hsa-miR-340-5p hsa-miR-6783-5p hsa-miR-942-5p hsa-miR-18a-3p hsa-miR-105-5p hsa-miR-3916 hsa-miR-7847-3p hsa-miR-576-3p hsa-miR-4781-3p hsa-miR-297 hsa-miR-5690 hsa-miR-548am-3p hsa-miR-378a-5p hsa-miR-1913 hsa-miR-548au-5p hsa-miR-6751-5p hsa-miR-520c-3p hsa-miR-548ap-3p hsa-miR-675-5p hsa-miR-4748
hsa-miR-200a-3p hsa-miR-9-5p hsa-miR-302b-3p hsa-miR-1266-3p hsa-miR-103a-3p hsa-miR-516b-3p hsa-miR-125b-5p hsa-miR-378a-3p hsa-miR-548ay-5p hsa-miR-520g-3p hsa-miR-4520-5p hsa-miR-6831-5p hsa-miR-208b-5p hsa-miR-3163 hsa-miR-6790-3p hsa-miR-3131 hsa-miR-5572 hsa-miR-191-5p hsa-miR-195-5p hsa-miR-6756-5p hsa-miR-6736-5p hsa-miR-873-5p hsa-miR-548t-3p hsa-miR-3674 hsa-miR-450b-5p
hsa-miR-3188 hsa-miR-4282 hsa-miR-384 hsa-miR-382-3p hsa-miR-4675 hsa-miR-203a-5p hsa-miR-183-3p hsa-miR-891a-3p hsa-miR-3613-5p hsa-miR-8077 hsa-miR-1262 hsa-miR-486-3p hsa-miR-5191 hsa-miR-19b-3p hsa-miR-6856-5p hsa-miR-541-5p hsa-miR-548d-5p hsa-miR-4318 hsa-miR-8069 hsa-miR-362-3p hsa-miR-4750-3p hsa-miR-4488 hsa-miR-3611 hsa-miR-7110-3p hsa-miR-6803-5p
hsa-miR-1343-3p hsa-miR-559 hsa-miR-520b-3p hsa-miR-6852-5p hsa-miR-4717-5p hsa-miR-6769b-5p hsa-miR-504-5p hsa-miR-548i hsa-miR-320c hsa-miR-4643 hsa-miR-26a-5p hsa-miR-744-5p hsa-miR-513c-5p hsa-miR-196a-5p hsa-miR-6515-3p hsa-miR-21-5p hsa-miR-571 hsa-miR-129-2-3p hsa-miR-6873-3p hsa-miR-760 hsa-miR-373-3p hsa-miR-1972 hsa-miR-218-5p hsa-miR-548x-3p hsa-miR-6782-3p
hsa-miR-6870-5p hsa-miR-3144-5p hsa-miR-5006-3p hsa-miR-6882-3p hsa-miR-548bb-3p hsa-miR-223-3p hsa-miR-7109-5p hsa-miR-548bb-5p hsa-miR-548ar-5p hsa-miR-1827 hsa-miR-6750-5p hsa-miR-8064 hsa-let-7f-5p hsa-miR-6868-5p hsa-miR-616-5p hsa-miR-372-3p hsa-miR-7977 hsa-miR-6889-5p hsa-miR-4429 hsa-miR-211-5p hsa-miR-607 hsa-miR-34b-5p hsa-miR-6079 hsa-miR-6777-5p hsa-miR-548ae-3p
hsa-miR-548y hsa-miR-4451 hsa-miR-3179 hsa-miR-146b-5p hsa-miR-3074-5p hsa-miR-548v hsa-miR-4534 hsa-miR-3922-5p hsa-miR-30a-3p hsa-miR-17-5p hsa-miR-4656 hsa-miR-1236-3p hsa-miR-548h-3p hsa-miR-621 hsa-miR-582-5p hsa-miR-107 hsa-miR-3149 hsa-miR-507 hsa-miR-191-3p hsa-miR-151b hsa-miR-449a hsa-miR-146a-5p hsa-miR-3911 hsa-miR-520a-3p hsa-miR-106b-3p
hsa-miR-6887-3p hsa-miR-548az-5p hsa-miR-7853-5p hsa-miR-342-3p hsa-miR-129-5p hsa-miR-6809-3p hsa-miR-4477a hsa-miR-3912-3p hsa-miR-4747-5p hsa-miR-3975 hsa-miR-520h hsa-miR-5087 hsa-miR-548j-3p hsa-miR-122-5p hsa-miR-3915 hsa-miR-524-3p hsa-miR-3622a-5p hsa-miR-92a-2-5p hsa-miR-93-3p hsa-miR-646 hsa-miR-4284 hsa-miR-512-5p hsa-miR-337-3p hsa-miR-6841-3p hsa-miR-449b-5p

microRNA set: negative regulation of cell differentiation (GO:0045596)
